H3K36me3_CD34 Primary Cells
Homo sapiens, Harmonizome dataset Roadmap Epigenomics Histone Modification Site Profiles

Set type: histone modification site profile
Association: gene-histone modification site profile associations by modification of histone near gene in cell or tissue
Measurement: histone DNA-binding by ChIP-seq

Genes (74):
- ABHD16B (abhydrolase domain containing 16B)
- ACADS (acyl-CoA dehydrogenase short chain)
- AGER (advanced glycosylation end-product specific receptor)
- C19orf53 (chromosome 19 open reading frame 53)
- C1RL (complement C1r subcomponent like)
- DBIL5P2 (diazepam binding inhibitor-like 5 pseudogene 2)
- DPRXP4 (divergent-paired related homeobox pseudogene 4)
- DYRK1B (dual specificity tyrosine phosphorylation regulated kinase 1B)
- EBLN2 (endogenous Bornavirus like nucleoprotein 2)
- EGFL7 (EGF like domain multiple 7)
- FKSG29 (FKSG29)
- GDPD3 (glycerophosphodiester phosphodiesterase domain containing 3)
- GNB3 (G protein subunit beta 3)
- GPR146 (G protein-coupled receptor 146)
- HOXA3 (homeobox A3)
- LOC100130705
- LOC100505716
- LOC100506548
- MIR107 (microRNA 107)
- MIR1185-2 (microRNA 1185-2)
- MIR1322 (microRNA 1322)
- MIR134 (microRNA 134)
- MIR299 (microRNA 299)
- MIR411 (microRNA 411)
- MIR4263 (microRNA 4263)
- MIR4292 (microRNA 4292)
- MIR4315-1 (microRNA 4315-1)
- MIR4315-2 (microRNA 4315-2)
- MIR4517 (microRNA 4517)
- MIR4534 (microRNA 4534)
- MIR4672 (microRNA 4672)
- MIR4709 (microRNA 4709)
- MIR4728 (microRNA 4728)
- MIR4730 (microRNA 4730)
- MIR4743 (microRNA 4743)
- MIR553 (microRNA 553)
- MIR558 (microRNA 558)
- MIR597 (microRNA 597)
- MIR621 (microRNA 621)
- MIR671 (microRNA 671)
- MIRLET7D (microRNA let-7d)
- OR2L2 (olfactory receptor family 2 subfamily L member 2)
- PLA2G4B (phospholipase A2 group IVB)
- PNPLA2 (patatin like domain 2, triacylglycerol lipase)
- POLR2C (RNA polymerase II subunit C)
- PZP2P (PZP alpha-2-macroglobulin like 2, pseudogene)
- RPL19P12 (ribosomal protein L19 pseudogene 12)
- SCARNA5 (small Cajal body-specific RNA 5)
- SNORA10 (small nucleolar RNA, H/ACA box 10)
- SNORA38B (small nucleolar RNA, H/ACA box 38B)
- SNORA58 (small nucleolar RNA, H/ACA box 58)
- SNORA67 (small nucleolar RNA, H/ACA box 67)
- SNORA9 (small nucleolar RNA, H/ACA box 9)
- SNORD116-13 (small nucleolar RNA, C/D box 116-13)
- SNORD119 (small nucleolar RNA, C/D box 119)
- SNORD124 (small nucleolar RNA, C/D box 124)
- SNORD17 (small nucleolar RNA, C/D box 17)
- SNORD34 (small nucleolar RNA, C/D box 34)
- SNORD35A (small nucleolar RNA, C/D box 35A)
- SNORD42A (small nucleolar RNA, C/D box 42A)
- SNORD4B (small nucleolar RNA, C/D box 4B)
- SNORD63 (small nucleolar RNA, C/D box 63)
- SNORD66 (small nucleolar RNA, C/D box 66)
- SNORD83B (small nucleolar RNA, C/D box 83B)
- SNORD88A (small nucleolar RNA, C/D box 88A)
- SNORD88B (small nucleolar RNA, C/D box 88B)
- SNORD97 (small nucleolar RNA, C/D box 97)
- SNX29P1 (sorting nexin 29 pseudogene 1)
- STOML2 (stomatin like 2)
- TNRC6C (trinucleotide repeat containing adaptor 6C)
- ZMAT2 (zinc finger matrin-type 2)
- ZNF404 (zinc finger protein 404)
- ZNF609 (zinc finger protein 609)
- ZSWIM1 (zinc finger SWIM-type containing 1)
